# PMC4640532-pone.0142570.s002.xlsx-up Unique DEG 21-Unnamed 2

Organism: Homo sapiens
Source: Enrichr library Rummagene signatures
Set type: gene sets mined from supplementary tables of open-access papers
Resource: https://rummagene.com/

Labelled up (13):
CEMIP2, PARD3, DCLK1, MAP4K5, OTULINL, AGPAT2, IL4I1, GAL3ST2, LGALS1, PPP1R14C, STAP1, EBP, USH1C

Study: PMC4640532
